Gene list: intrinsic component of membrane (part 1 of 2)
Species: Homo sapiens
Database: Harmonizome dataset GO Cellular Component Annotations 2015
Description: The component of a membrane consisting of the gene products having some covalently attached portion, for example part of a peptide sequence or some other covalently attached group such as a GPI anchor, which spans or is embedded in one or both leaflets of the membrane. (Gene Ontology, GO_0031224)
Link: http://amigo.geneontology.org/amigo/term/GO:0031224
Set type: cellular component

Genes (4958):
TMCC2, GJA4, FXYD1, TMEM47, CLEC1A, TMEM50A, MR1, GALNT13, ENTREP1, TEX29, TM9SF1, TMEM126B, TPST2, MARVELD2, PRSS21, DHCR24, ORAI1, CMTM2, CYP2E1, SLC2A6, RXFP3, OR10A7, ANO4, TMC5, ALG5,
SLC24A4, GPR39, PEX16, PSD, AQP11, ACP2, OTOP2, SLC29A3, TEX101, HS3ST3A1, SLC36A4, CLEC1B, P2RY12, DPY19L2, OR2W5, SLC26A6, TMEM134, TLR1, SVOPL, LHFPL1, KCNA5, ERAP1, MLANA, DPY19L1, NAT8B,
LETM2, SMDT1, OR7A10, TRIQK, SLC28A2, PRNP, PKD2, MAN1C1, ATP6V0A4, SLC26A7, UGT1A4, FZD9, PTGDR2, B3GNT3, IGF1R, OR6K6, ASIC1, NAALADL2, CNGA2, NDUFB5, AIFM2, TMEM71, KLRC4, TVP23A, MIA3,
SPATA31E1, ATP6V0B, KCNH6, NDUFA13, SVOP, OSBPL5, NPR3, CSPG5, SLC25A44, OR5B17, KLRF2, BOK, NDUFC1, IGSF23, SLC13A1, ORAI2, ENPP3, SLC44A1, TAS2R4, CD4, VMA21, TMEM107, PRRT4, GPR139, MDGA2,
MT-CO1, XKRX, YIPF6, OR4D9, TMPPE, QSOX2, PLXNA4, TMEM177, ACVR2B, COX7C, CTXN3, TMEM86B, SCAMP4, GPR37, NRROS, YIPF4, VSTM1, SYBU, OR13J1, ASIC4, LEPROTL1, OR2A4, TMEM231, SLC25A20, SLC17A3,
ABCA12, TMEM192, LRP6, SERINC3, PTTG1IP, ENTPD3, SYT4, SMIM7, RNF149, SIRPB1, ADGRG3, SLC39A12, SEC14L1, GOLGA7, NDUFB8, RAET1E, SMO, VANGL1, ARSH, TMPRSS13, LRP1, GP1BB, KCNC3, FFAR1, SURF4,
NINJ2, LNPK, AGMO, IL11RA, SLC12A6, MARCHF5, DCLK1, OR1L4, GPNMB, OR2H2, TXNDC15, CLDN10, FAM234B, ADAM20, TAS2R19, BCAP29, LYPD4, PIGT, GRIN1, TM7SF3, SLC13A4, STX1B, TSPAN4, SELP, MFSD6L,
FAM151A, OR5L1, ALG10B, ART1, OPALIN, MPDU1, PLXNA3, ADAM12, ATP6AP1L, CNTN2, CX3CR1, TMEM165, PCDHB11, STX10, IRAG1, CDH11, ITPR2, FREM2, SEL1L, CXCR3, OR2AG1, ASGR1, MTNR1A, SLC9A3, SGCA,
VAMP5, FCAR, PDE3A, TPBGL, ACER2, SLC30A3, TNFRSF13B, PTDSS1, EXTL2, PLXNA1, ABCB1, SLC25A4, PTPRA, PRRT1, OR51B4, ENTREP2, LRFN1, TRPC5, HTR3D, GALNT17, VPS35L, TMEM247, LYNX1, SLC11A1, ITGAV,
ARMCX3, PLXDC2, CLCN4, SEMA5B, SYP, MAGT1, SLC30A9, NKAIN1, CYP4F12, MPEG1, OR56B1, DISP1, OR4M2, CRB1, FICD, SLC25A46, TPCN1, CYB561D2, CDC50B, PIGR, ALG3, TFRC, NFAM1, SLC22A10, KCNMB2,
CDH18, DSCAML1, TMEM185B, LDLRAD3, MC3R, OR7A17, SLC2A2, GPIHBP1, GPX8, RDH16, MADCAM1, MRAP2, OXGR1, KCNN3, CXCR5, CELSR1, SPTLC3, GGT7, PDE3B, ODF4, MOSPD2, B3GAT3, TM4SF19, DGKE, RTN4R,
LILRA4, OR5AK2, UNC79, TMEM14A, OR9Q2, ZYX, OR2AP1, IL10RA, ERMAP, CCDC47, SERP2, HSD3B7, EI24, CLCA1, ST8SIA4, PCDHB14, LMBR1L, MOGS, P2RY4, TAS2R20, SLC2A3, OR6V1, OR10W1, LY6G6C, OR56B4,
OR8B8, TMEM151B, SLC35F5, LGR6, CMTM7, P2RX2, DHRS3, CYC1, TMEM174, PRSS55, COMTD1, VSTM5, F2R, NPHS2, TMEM150B, TNFSF15, ZDHHC2, RAMP1, ATP13A3, KASH5, CLDN17, DHRS9, EPHA6, PLET1, KDELR2,
DRD4, IFNGR1, EBPL, SLC13A3, BST2, FFAR4, SRD5A2, GXYLT2, SLC5A12, RNF185, ERGIC2, BCL2L10, PCDHGA12, TMIGD2, PI16, TMEM239, LILRA2, PCDH12, IZUMO1, PTPRC, KCNK2, SLC26A9, DPEP2, IL27RA, ABCA5,
PAQR4, OR6C1, OR5AR1, NRXN3, MPV17L2, MYADML2, RNF43, ETFDH, CCR2, TMEM230, CREB3L1, TRAPPC10, IZUMO3, TSPAN11, SLC16A4, CNST, OR13G1, B4GALT1, LY6G6D, PCDHB7, SLC39A5, LRRC8B, CD244, AQP12A, RNFT2,
CEACAM19, KCNK3, MAOA, SYNDIG1, SGCE, SLC40A1, TMEM98, SLC7A9, SLC35A1, SLC43A1, SEC11C, FAM162B, CHST13, ELOVL2, ABHD6, PLGRKT, SELPLG, PEAR1, KDR, TMEM9, TPO, ORMDL3, KCNK1, ACE2, LRP12,
TIMM23, OR4D5, TMEM45B, GOLGA5, ADCY1, VNN1, B3GNT4, STIM1, PCDHGB5, VSIG10, RMDN2, CIP2A, LAYN, NLGN4X, FCGR3B, LAMP2, SMIM24, MET, BRS3, NMBR, MBOAT2, OR4N2, SMIM13, PRRG4, PTGER4,
FNDC5, TAOK2, BPI, MME, OR2K2, IER3, OR1E2, MPZ, GLRA2, STXBP6, OR10Z1, COMT, ABHD2, TACR2, MTDH, TMEM190, SSR1, ROR1, DLK2, TAS2R40, YIPF1, ADAM18, RNF130, CREB3L4, PTCRA,
PLPPR2, OR4K15, TNFSF13B, CALHM1, PCDHGB2, KIR2DS1, ACBD3, CHST14, OR1G1, ATL2, SEC61B, IL2RA, TYROBP, ADCY5, P2RX5, OR1B1, B3GNT9, ADGRA2, LMAN2, SLC46A2, BEAN1, OR10G4, OR56A5, SLC18B1, CDH16,
CLCN1, GPR25, PCDHA11, SLC1A3, SLC25A32, TMEM38A, VSIG2, CASR, TMEM17, APOO, RNF26, CTLA4, LRFN3, EBAG9, PROKR1, INAFM1, GPR32, TMEM132B, GALR2, SELENOI, OR5K3, TACR1, SLC6A9, FCMR, SYT8,
SPNS2, PORCN, GPR37L1, ZDHHC14, RNF182, MRGPRX1, NPDC1, FZD10, UPK1B, GPR75, TAS2R14, UBR4, IL1RAPL1, MS4A4E, SLITRK5, LRRC37B, LTB4R, RFT1, RAET1L, PODXL, OR2F2, MS4A8, APRG1, MSR1, TMEM127,
CACFD1, SLC1A7, SPTB, SLC10A4, LRP3, STOML1, AKAP1, NMUR2, ABCC4, SEMA5A, ANO7, LRFN4, NUMB, TLCD4, PTPRCAP, CELSR2, SCARB2, STUM, RGMA, CRLS1, ERBB3, TM4SF18, TMCO6, SLC6A11, GCNT1,
PCDHB13, ZPLD1, GLRB, SLC25A42, HLA-G, TECTA, CNR1, NTRK3, KIR3DS1, TM4SF5, EFNA2, TMEM203, PLLP, CADM4, OR51V1, PTGFRN, SLC37A1, CALY, TMEM65, OR4A16, LSR, PRKD1, LEMD1, HS3ST5, ANO9,
MAS1, GPR149, CLDN5, CACNA1F, C11orf87, GAL3ST2, GJA3, MAVS, JAG1, GJC1, RHOT2, DBH, ADCY3, OR4D11, ALG11, TMPRSS4, SSMEM1, OLR1, SLC22A4, MTNAP1, LYSET, OR8B4, OR4F5, SLC25A16, STX2,
MT-ND3, FCRL1, CLDN23, SIGLEC6, SLC18A1, INPP5B, OR13H1, HHLA2, TOR4A, SLC10A3, RTP5, LPAR4, IGSF9, TPCN2, POC1B-GALNT4, HIGD1C, TMEM178A, OR5D18, NKAIN3, HTR1D, OR5J2, SLC38A1, CRB2, MUC15, CD24,
SLC60A2, PCDHB5, SYNPR, GML, ADGRD2, PIEZO2, CMTM6, CDHR4, CD163, SAYSD1, CLGN, SLC12A7, NDUFB6, SLC4A10, SLC19A3, FZD8, KIR3DL1, CNEP1R1, GET1, KCNA2, COQ2, TMIE, EFNB2, TMEM132E, PTPRK,
SLC38A12, SLC25A2, PNPLA8, MOSPD3, DRD2, LAPTM4A, TRPC4, SLC35E2A, TMBIM1, CD40LG, NEMP2, TOMM40, SLC26A4, MANBAL, DLL4, SLC6A17, SPTSSB, ALG8, SLC32A1, PANX2, PIGX, NPR2, MARCHF1, MFN2, IFNAR1,
OR2W3, DUOX2, TMEM202, PTK7, CD99, MXRA8, GPR3, GUCY2D, SLC29A1, SIT1, RRP12, ZDHHC12, CYP4F11, PIP4P1, FAM171A2, GPR101, SCN4A, SLC25A53, PDCD1LG2, KCNE4, UNC93B1, RYR1, TSPAN17, SLC22A25, SMIM9,
PCDHA6, NOX5, DEGS1, PTCH1, TMED8, TMEM250, ADCY2, ACER1, OR4B1, TMEM223, PCDHA9, ABHD1, OSCAR, ENPP6, PLVAP, TAS2R1, GYPC, ZDHHC8, NPC1L1, EPHB2, MCUB, OR1E1, GLCE, TAPBP, SYNGR2,
TRPV3, OR6M1, ADGRF2P, VKORC1L1, GPRC6A, LRFN2, CCKAR, HTR1A, CD59, PIRT, CHRNA3, KDELR3, GPAT3, SLC9A5, MS4A15, KCNV1, FREM3, OR2L8, UCP3, OR51D1, OR6Y1, GJB4, GGT5, SLC27A6, DSC1,
SMCO4, TRPM3, EPHX1, GABRB1, LRP2, OPA1, ARIH2OS, SLC30A10, RETREG3, SLC35G5, GALNT11, PNPLA3, FCGR2A, CD300LF, ADAM23, CD8B, RHBDF1, SLCO5A1, UGT2B15, MANSC1, GHR, ABCB10, GLP1R, SLC46A3, TMEM186,
SLC22A11, RFNG, TMEM160, ACKR2, TMEM81, XG, KIAA0319L, ABCA1, IFITM2, ABCG1, PTPRM, LRRC8D, ERVV-1, OR5AC2, SLC15A3, XKR5, CAV2, ULBP2, CLRN1, TEX261, DGAT1, BLTP1, SIDT2, RNF19A, HTR1B,
SLC31A2, OR4F17, SYT12, TMEM125, RGR, TNFRSF10B, NTRK2, SAMM50, ABCC1, OR2L5, TAS2R16, ATP6V0A1, SLAMF6, CD2, MS4A6A, PLXND1, KCNH8, ASTN2, OR2B11, OR10G8, EDEM1, CD300A, CADM2, NAALADL1, ARMH4,
SCARF2, OST4, SLCO4A1, LILRB5, JAM2, PEMT, MFNG, PLSCR4, CD300E, HHAT, ANTXR2, EPHB3, SLC2A9, PCSK5, COX16, OR5H6, SUN2, MARCO, SCAMP5, TMEM35A, OR1J1, OR2M2, CKAP4, ADAM15, TM4SF20,
KL, ZDHHC23, CUZD1, CYP4F8, EMC10, PRND, ADAM17, CYB5B, SORCS3, TAS2R60, SLC39A14, KCNK10, DNAJC4, RPP38-DT, CD7, GRIK3, ESR1, ANO8, IL22RA1, PLSCR2, CNTN5, TMEM54, SEC62, MYRF, CD81,
CISD1, CLEC2B, SLC9A8, ST3GAL2, SOAT2, KIR2DL1, SCTR, LGR5, FKBP11, SLC6A16, GLRA1, ALG10, YIPF5, EMP3, KCNK16, FCGR3A, OR7G2, OR52E2, NDUFC2, TMPRSS11A, HMGCR, OR51E2, NALF2, THSD7A, LY6D,
TMEM139, GPR4, TACSTD2, IGFLR1, OXER1, HCAR3, ESAM, SACM1L, GLP2R, RNF24, CDHR2, TM2D3, SLC22A24, PTDSS2, FSHR, FUT3, RAMP3, ARL6IP1, NPY5R, DNAJC16, EFNB3, TRAM1L1, RELL2, SPEM2, CYB561A3,
BAK1, DGAT2, XKR9, DST, SLC16A12, GIMAP5, CD163L1, B3GALT1, RARRES1, KCNF1, ANKAR, TCTA, C3orf18, GLT8D1, DPY19L3, GPRC5A, GALNT15, SLC26A3, TMED5, CACNG4, CACNA1A, FAM162A, CRIPTO, GRM1, TAS2R9,
CDH17, DLL3, SHISAL2B, TMCC1, SLC17A2, CCDC90B, KCNJ15, ACP3, NAT14, GFRA1, EDA2R, VIPR2, SCAMP2, ACSL5, CD53, ELOA3DP, HLA-DMB, TMEM209, FAR1, KCNQ5, SIGLECL1, ITPRIPL2, TMEM219, TSPAN12, ERMARD,
FZD7, OR11H2, TRDN, TMEFF2, GABRE, LMBRD1, LMAN2L, ATP9B, MEP1B, NPBWR1, LETMD1, LRRTM2, KIR3DL2, PCDHA5, NIPAL1, PEX26, OR3A2, LOC102725035, CRIM1, CCKBR, OR2C1, CNR2, CD320, CYP4F3, SLC6A20,
OPRM1, RNF122, TRARG1, TMEM245, SDC1, AMHR2, OR2T3, FNDC9, CLN6, TRPC1, MACO1, SCARA5, GPR55, RYR3, OR4X2, ST8SIA2, CHRNA9, ST3GAL5, CD19, MIGA1, ELOVL1, CD84, PROKR2, GPR137C, HIGD1B,
HRH4, FLVCR2, MARCHF4, ELOVL5, SLC34A3, ROBO3, ATP2B4, SUCNR1, LDLR, DMPK, OR52I1, SEMA6D, BIK, MICOS10, LRRC3C, OR52B4, GPBAR1, IL1R1, TMEM236, CD28, SLC39A6, TAS1R2, C3AR1, PLXNB3, ITPR1,
SLC16A6, CNGA3, SLC23A3, TMEM128, OR5M10, SIGMAR1, LIM2, HLA-F, GYPB, CALHM6, OR10Q1, MEST, ERVW-1, ASIC5, CD99L2, FZD1, GJA1, GPR161, LRRC66, CD69, FCGRT, PLD5, TMEM35B, TMEM179, KCNMB3,
OR2A2, TMUB1, PTCHD1, MUC16, TMEM201, OR52B2, DUOXA1, ZFYVE27, CNNM2, SYS1, BMPR1B, STIM2, ABCA7, DPEP3, SLC23A1, CD177, GPC2, OR10S1, OR2Z1, ACKR1, BPNT2, ABCG2, GCGR, EPHA1, TMEM196,
GPR132, BCAP31, C1orf159, SMCO3, KCNS3, SCN8A, LINGO3, OR13F1, TMEM154, ICOS, OR6Q1, F2RL2, COL23A1, PCDH20, ENTPD4, OR9A4, NPTXR, FADS2, CLCNKA, GPAT2, CXCR1, MS4A5, GINM1, PTGES2, FGFR3,
OR6C74, GPR18, OSTC, OR52K2, GPAT4, OR2L13, SI, OR2M7, OR52L1, IGSF6, GPR68, VSIG4, EVA1B, COL25A1, SLC25A15, CORIN, LPCAT1, TMEM200C, IL17RD, CD274, VSTM4, HRCT1, TSPO, FAM8A1, STX18,
ADAM8, CD160, PCDHB10, GALNT5, TAAR1, PLP2, OR8D1, CRLF2, ARMC10, FRRS1L, NRSN2, SLCO6A1, ADCK2, DCBLD1, BDKRB1, CR1, GLT6D1, GAL3ST4, OR5D14, YIF1B, PSEN2, PPP1R3A, GABRB3, HLA-DRA, TMEM184B,
ASPHD2, GJB5, PCDHGB1, ANTXR1, FA2H, TRPV6, GOSR1, LRP4, SLC25A27, BTN3A1, PCDHGA6, CNGA1, VRK2, SLC39A7, C14orf180, SUSD4, SLC1A5, TRAM1, CLMP, VAPA, NOX1, CADM1, IFI27L2, TECRL, ABCC6,
SPAG9, RASA2, SCAP, CD48, DCHS2, SEC14L3, GPR52, IGDCC3, OR10G3, DCST2, YME1L1, UGT1A9, MPZL1, ELAPOR1, PLPPR4, RNF222, HCN4, GCNT4, CAV1, GOLGB1, LRP10, CALHM2, ALPL, PKP2, SMAGP,
SYPL2, GPR27, SERP1, DOLPP1, ABCB5, TMEM243, SLC35A4, ROBO4, SFXN1, MGAT2, MAMDC4, OR6C2, KCNA6, KCND2, PODXL2, CPD, EPHA8, CLDN6, TSBP1, AVPR1B, SLC25A10, PTPRN, OR2B3, CHRNB4, NYNRIN,
IL36R, ST3GAL4, SLC66A1, COL17A1, RNF215, OR5C1, TBC1D20, B4GALT7, CFC1, HS3ST1, LHFPL6, ABCC3, RHEX, PDPN, GDPD1, IRAG2, LYVE1, SLC6A2, KIR2DL3, GJB1, FZD5, BTC, UGT2B11, SPACA4, TMEM176A,
MARCHF11, OR7G1, GABRA2, SNN, HILPDA, ACVR1B, ZDHHC13, DCT, SLC44A4, SGCD, NUP210L, HS6ST2, XBP1, SLC27A3, FFAR3, SLC38A5, CTAGE6, TMEM11, OR4C13, AGRN, CHST4, MMD2, DSG2, SLC9A4, EMB,
CLCN6, GLG1, AFG3L2, GOLT1A, M6PR, TYRP1, SLC2A1, PROCR, S1PR5, OR1A1, LMTK2, SYNGR4, CERS1, OR52N4, VAMP7, SLC26A2, TXNDC11, ST8SIA5, IKBIP, RGS9BP, TRPM5, DRD5, SLC25A22, RETREG1, TMED6,
CLEC4A, OR5M8, SLC7A2, CHST9, SLC8A3, OR8B2, ACSL3, DNAJC1, CHST11, NAGPA, PTGER3, RDH11, COX7B2, TRPC7, OR2S2, CNGA4, OR2M4, NOMO2, CDH4, SLC7A7, TRPC3, PRRT3, SGPP2, CLEC4C, HTR5A,
BSG, CPT1A, NKAIN2, CCR8, FKBP8, CDH10, MFSD2B, ADAM29, SNORC, UGT1A1, DNAJB12, TLR2, SCIMP, ZBED8L, HEPH, JPH1, CYBB, PLPP2, IL17RB, LRTM1, RMP64, OR4D2, UNC5D, LSMEM2, LRRC4B,
SLC5A10, DOLK, MUL1, IL1RAPL2, PLAUR, CSPG4, EMC3, ZAN, SMIM12, MOXD1, LBR, ATP5MC1, OR1L1, ANK2, OR5AU1, ATP6V1A, VN1R1, GPA33, LDLRAD1, FPR3, LPAR5, HTR1E, ADCY4, MLC1, TMEM266,
OR2B2, GREB1, VPS51, CHRNE, SLC5A5, MAN2A2, ZDHHC5, CNGB3, SLC9A6, TMED2, TMEM114, FRZB, MCOLN2, UNC80, CMTM8, GPR141, P2RY13, TMEM105, SLCO3A1, OR8K3, GPR108, GPR65, UBR3, HAVCR2, GP1BA,
RNF180, TMEM91, TAAR6, CSF1R, TMEM167A, KCNJ11, STX3, UNC5C, SLC25A31, CD200, ABHD13, TLR3, ITGB3, PCDH11X, ALK, SUN5, GYPE, SIRPA, FZD6, VEZT, OPRK1, UBIAD1, OR10K1, HCRTR2, UNC93A,
PTPRS, OR14A16, SLMAP, IZUMO2, PKDREJ, PIGL, TMEM218, BRICD5, LINGO4, IYD, ANPEP, CEND1, CD300LB, SLC29A4, YIF1A, SYNE2, PLXNA2, KHDC1, LRFN5, SPG11, SIGLEC15, TAP1, CYP4Z1, PSEN1, ZDHHC16,
ADRA1B, PANX1, IGSF5, CASD1, MPPE1, TMEM185A, XKR7, ADRA2C, EPHX4, TMEM259, AVPR1A, TLR7, CCDC51, ZDHHC17, OR2G6, EXTL1, OR6T1, OR10H4, OXA1L, ROBO1, HM13, FGFR2, MROH7, TMEM31, SPCS1,
IL21R, SSR3, ILDR2, TMEM222, THY1, SQLE, HCRTR1, GCNT7, RIC3, ANO5, ZDHHC9, SLC6A13, C3orf52, ARFGEF3, KREMEN2, PAQR9, SEZ6L, ASPHD1, TSPAN1, ARL6IP6, AWAT2, HSD17B2, ADGRG1, PKHD1L1, JAM3,
SLC35E1, STBD1, SLC27A1, DSE, MICB, TMCC3, RNF133, SPTSSA, OR10A2, SEC14L4, SCAMP3, TMEM216, ABCC2, TMEM184C, S1PR3, SLC5A9, PRLR, EDNRB, XKR4, OR2M5, PDGFRB, SLC35C1, TMEM132A, ATP4A, NLGN2,
ACSL6, OR6C70, PSAP, ROR2, PMEL, TMEM82, OR2L2, PCNX4, RELT, ABCB7, CD276, SLC35D4, ADGRL1, PLPP5, PNLDC1, TMEM161B, GJD3, DIPK1B, GRIN2C, GYPA, OR6N2, TMEM144, TMEM74B, LIFR, LY6H,
CLEC14A, LAPTM4B, HTR2B, ZNF219, GNPTAB, CDH3, HS3ST2, ATP6V1B2, MANSC4, P2RX4, STX11, TEDDM1, OR10J3, OR12D2, DDOST, SLC2A4, KCNJ13, CD80, OR13C9, EMP2, FAM241B, CHST15, SCARF1, SGCB, CERS6,
EBP, ATP2B3, CD302, CHODL, MMP15, C5AR2, CLSTN1, NGFR, PIGC, RUSF1, STT3B, MANEA, STEAP2, LRP5, RHBDD3, YKT6, FADS3, CLDN25, CHRNB2, KLRC2, BDKRB2, SEC14L6, AGPAT3, TMEM120B, SYVN1,
PCDHA1, NRG1, IGDCC4, OR13C8, ABCA13, MRAP, OR10H5, XPNPEP2, GSG1, MAN1A1, KCNV2, IFI27, ST8SIA3, MGST2, CLCA2, OR51I2, TMEM45A, TNFRSF10A, SPCS2, DPP6, ITFG1, RNF183, SLC35G2, OR51G2, CD226,
SIRPG, RASAL1, BSCL2, CMTM3, ST3GAL6, ABCA3, OR4C12, AGTRAP, ABCB8, MIEN1, OR51A7, GPR153, NIPA1, RTP4, BRI3BP, TMEM268, LRRC37A2, OR4S1, ATRNL1, KDELR1, UGT2B28, UBAC2, TMC7, TMEM234, HCN1,
TAS2R13, ABCA10, ABCB4, ATP2A2, CD109, CDH24, LRP8, SLC16A9, NIPAL2, LMTK1, LYSMD3, TLCD5, CR2, NF1, MPL, CABP7, SIGLEC7, GDE1, LRIT3, OR52H1, TEX10, ESYT1, SFT2D2, OR10J1, ATP11B,
PCDHGB4, TMC1, ST7L, SLC6A15, RNF217, PCDHB6, TMEM263, GRM3, TNFRSF1B, PTCHD3, WFS1, TMEM242, ERGIC1, UQCR11, MCHR2, EDA, OR7D2, ADTRP, OR8U1, OR8G1, PIGK, GP6, OR7A5, KDSR, FUT5,
ITGA2B, TSPAN31, SLC7A10, TPTE2, ARSA, REEP6, PCNX2, RMDN3, GAL3ST3, XXYLT1, TP53I13, ATL3, SLC35A5, MGAT4B, RGSL1, ADIPOR2, SLC15A2, WDR11, CREB3L2, B4GALT6, USH2A, TMEM25, COX18, OR2J3, ROM1,
ITPR3, LPL, EDAR, CLDN22, TAS2R41, PDZK1IP1, SHISAL2A, ADAM11, MRGPRE, TMPRSS5, NUS1, SPATA31C1, APH1B, IL18RAP, SLC25A52, BCL2L13, STX17, KIR2DS4, PLD4, ADGRA3, TMEM256, GRM6, OR7G3, LVRN, GRM4,
TMEM225, OR9Q1, IL15, ILDR1, RNF186, RNF13, RAB26, TECPR1, TNFRSF10D, GPR15, OR10A6, MDGA1, SLC9A7, LHFPL5, SYNGR3, KCNK17, PLA2R1, GALNT14, SLC12A3, DCHS1, EVA1C, ADGRL4, GPER1, TMEM229A, OR51Q1,
FAM209A, MAN2A1, TNFSF8, UGT1A8, HIGD2A, SLC25A18, KCNC1, MPV17, FUT6, PPOX, TPBG, NCMAP, ATRN, TMEM244, KCNQ2, BID, LRRC4C, ZMPSTE24, MRS2, SPATA31A6, OR2T35, ICAM3, SMIM17, SLC25A45, OR2D2,
CDC50A, CLCA4, PGAP4, OR5B12, OR5P3, ABCA4, CERK, OR4M1, UGT8, TUSC3, TIGIT, RXFP2, SCN5A, PIGZ, ABCC12, NRXN2, SLC16A10, NPY1R, XKR6, OR4C11, SLC10A6, LPAR6, RASAL2, GDPD3, SEC22A,
OR5B21, PSD2, TGM2, SCNN1A, OR51S1, PARP16, NAALAD2, OR4A15, TMEM52B, CYYR1, SLC35F1, LIME1, GRM7, SLC6A1, SLC66A3, BSND, EFNA1, S1PR2, OR10R2, MPC1L, NCR2, PRTG, XPR1, ADGRL3, CMKLR2,
FLRT2, CD101, FAR2, ATP10B, GDPD5, TRPV5, TMEM38B, SFRP1, PLPPR5, OR4D1, SFT2D3, ADRB1, FAM163A, PCDH8, LRRTM3, ADRB3, CHRM5, CD27, PILRB, CYP3A4, SPEM1, B4GALT5, RHAG, NIPAL3, SLC22A13,
MERTK, SLC38A10, MBTPS2, OXTR, OR2T1, FAXDC2, FAM234A, MEGF10, OR1S1, TMEM50B, MTARC1, CLEC2D, TAS1R1, TMBIM6, DSG1, TMPRSS3, SIGLEC5, CD46, PTPRU, NT5E, C1GALT1, PLEKHB1, MPP2, SLC71A1, OR2B6,
FNDC10, NMUR1, SLC35B1, SLITRK2, OR10P1, GGTLC2, GABRA5, TMEM183A, RPN1, GREB1L, OR51M1, PCDHB3, UGT1A7, ATP6V0A2, GCNT3, SLC2A7, CLDN15, VAMP8, NRG2, OR51G1, MICU1, TMEM42, SLC22A3, MFSD1, EMP1,
B4GALNT1, OR2T12, OR1J2, SLC36A1, GPR171, FCER1G, SLC18A3, TNFSF10, SERINC5, GPR176, ADAM33, TMEM106B, SLC25A3, XKR8, HBEGF, FADS6, OR6B2, TOMM22, TMED10, HPS1, CSF3R, OR5I1, TLR10, NRG3, TNF,
TAFA5, HTR3A, PXYLP1, TMEM68, TAAR2, GRID2, HGSNAT, TAAR9, SLC26A5, CCDC107, ARL6IP5, MLNR, IL13RA2, CRB3, KCNJ9, SLC39A4, NOTCH1, OR8H3, LRRC38, PRR7, MIEF2, SLC1A4, LRRC4, OR11A1, FCRL3,
OR10X1, PLAAT4, CPM, ZDHHC18, PGAP1, KIR2DS3, METTL25B, EMC6, GABRD, SLC22A8, HYAL2, ATP1A4, SLC25A19, TMEM64, AADACL2, FAM171B, PCNX3, IFITM3, FLT3, OR1M1, HSD17B12, CLDN2, NDFIP2, OR2T8, SLC43A3,
PERP, HNRNPM, PIGG, TVP23B, GRM8, TM7SF2, PVR, GJC2, SLC22A5, KCNJ2, SURF1, LDLRAD4, SLC30A4, SEMA4A, HS3ST4, SLC15A4, CDH19, TSPAN9, FAM194C, CEACAM7, SLC36A3, TMEM181, CLRN2, MS4A6E, TSPAN5,
SLC35G1, ATP7B, GALNT10, MFF, PIGY, TNFRSF10C, MARCHF2, SLC17A9, DPEP1, NRCAM, TPST1, XK, TMEM89, LEMD3, APCDD1L, INSRR, ALG9, TLCD3A, HEPHL1, ST6GALNAC5, SMIM14, B3GNT7, SLC2A5, PCDHB2, CDH6,
EFNA5, TMEM235, COLEC12, OR2AT4, SLC33A2, BET1L, GPR20, FMO2, SPNS3, SLC66A2, LHCGR, PCDHB15, GAPT, SLC16A2, TMEM40, ADCK5, OR1C1, STARD3NL, OR4K17, NCAM2, TRPV2, EPHB4, GPR142, GIPR, MUC22,
AVL9, ADRA2B, LPAR3, SLC35H1, A4GALT, HLA-DOB, OR11L1, SYT9, OR2T33, OR5T3, FAM180B, SFXN2, SSTR2, FAM171A1, CD209, FXYD7, CLCN7, COX7B, LYPD1, BET1, PTGDR, S1PR4, FMR1NB, SLC28A3, SLC61A1,
ATP5MJ, TAS1R3, TMEM60, OR14C36, TBC1D9B, TGFBR2, TNFRSF11A, MS4A10, FZD4, GALNTL6, MGAT1, SYT14, STX19, TMEM140, SLC35D1, SLC5A6, MMP23B, SLC22A12, CSMD1, CD164L2, MYOF, FPR2, ABCA6, RNF121, SYT2,
MUC17, CNTFR, TMEM253, STEAP1B, PROM1, PTH1R, CDKAL1, COA3, ELOVL6, NLGN1, FKRP, VAT1, ABCD2, B3GALT2, ABHD12, HCN3, IL22RA2, ALPP, PEX11B, NFASC, NECTIN2, OR2T6, CLEC17A, SLC47A1, G6PC2,
LTC4S, MBOAT1, FCAMR, CYP4V2, SLC39A10, CD207, XYLT2, PCDH10, PCDHGC3, ERN2, SEC14L2, CD82, TMEM212, LHFPL4, NDUFB11, ALPI, SLC41A2, KLRG2, OR8D2, FRRS1, HLA-DQA2, SLC25A34, ATP13A4, HLA-DQB2, NINJ1,
C9, MSLN, MS4A13, VCAM1, WDR83OS, B3GALT4, PIGA, SLC39A13, RPN2, GPR150, GBA2, OR4C46, PCDHB1, TSPAN6, CERS2, NRXN1, RASA4, SYNGAP1, OR2A14, SPPL2B, GALNT7, SLC4A4, TRIM27, CLDN18, OR10V1,
CX3CL1, SLC17A5, GABRQ, MGAM, CALHM4, ITM2A, EREG, INSR, TLR5, OR8A1, SLC22A17, TMEM278, UGCG, OTOA, TMTC3, PCDHA8, NDUFB3, CWH43, OR5B3, LYPD2, TMED3, LYPD5, SLC52A1, ELOVL7, SMPD2,
TMEM213, IGSF8, ATP6V0E2, SEZ6, GABRA6, MOGAT3, OPCML, DPAGT1, LRRC70, USP30, XKR3, PLXNC1, EPGN, SLC6A3, B3GNT1, SPTLC1, GP9, SLC25A29, CALN1, GGTLC1, SEMA6C, BTNL8, LRRN3, OR1J4, LRPAP1,
SLC14A1, RHBDD1, IL9R, DISP3, ADGRG7, SSTR3, FUT8, CHRM1, DPP4, HTR4, TRPM8, HACD1, EMC1, DEGS2, CDH8, UBE2J2, PHB1, SLC6A7, SLC5A7, TAS2R10, GFRA2, BACE1, MGARP, IFITM1, SUN3,
C1GALT1C1, PCDHGA8, HCST, ALG6, TRAM2, HTR2A, TMC2, SLC17A7, RELL1, RECK, OR2G2, POFUT4, ATP8A1, CDH22, PKHD1, ECSCR, P2RY2, CDON, MTCL3, VSIR, P2RY6, SDR42E1, ADCY7, GALR1, STEAP3,
OR10G7, RDH10, ATPSCKMT, DIO2, OR10A4, LRRC3B, SHISA4, TMC3, CD58, TPRA1, SLC25A38, ADGRE2, LYPD3, CANX, LRRC8E, CAPRIN1, SBF1, ANO3, GRIK1, CD96, MMP25, TMEM67, SERINC1, IL10RB, DPY19L4,
ACVRL1, TLCD3B, TMEM156, C9orf57, RNF167, ATP6AP2, TMEM217, C11orf24, CD36, SLC9B2, OR4K14, GPR26, APLP1, MS4A3, CERS4, MARVELD1, OR14J1, SLC5A2, GPR88, CLDN3, TPTE, LFNG, IL15RA, C20orf141, KCNG4,
COQ8A, TFR2, ECE1, NCAM1, TNFSF9, CDH9, AQP12B, PGAP2, CCR6, LHFPL2, DMAC1, ATP1A3, MARCHF3, SLCO1B3, MT-ND2, GJD2, EPHA4, SCAMP1, TRAF3IP3, ATP8B1, SYT7, APOL1, ADGRL2, TMEM240, IGF2R,
OR56A1, NSDHL, HLA-DPA1, HEG1, KREMEN1, NXPE2, LMTK3, TNFRSF17, MS4A14, ZDHHC20, KCNA4, HLA-DOA, HACD3, NEGR1, FAP, DNAJC14, RASAL3, PTGIS, COX15, RARG, OR52E8, F2RL1, FAM174C, TECR, SLC35B2,
GALNT2, B3GNT5, DCST1, SLCO2B1, EQTN, WSCD1, LMF1, MGAT5, ECEL1, SSTR1, SEMA4F, GRIN2A, LPAR1, LY6K, VLDLR, GHITM, PCDHB8, C5AR1, TCTN3, SUSD5, TMEM187, GALNT1, ADAM19, KCNJ10, CD248,
PAQR8, DHCR7, ADGRF4, ADGRG2, CDH15, MMEL1, MT-CO2, SLC7A3, SLC23A2, ACVR1, SCAI, VAMP4, B3GNT8, C3orf80, MTFP1, CLEC4D, TMEM143, ATP8A2, OR2A25, ADORA2B, MRGPRX2, B3GNT2, PCDH19, CLEC4E, CHRM3,
MILR1, PXMP2, TOMM5, TIMD4, SLC30A6, CD79A, BCL2L1, COX6C, OR5M11, WSCD2, CHRNB3, RAPGEF2, TBL2, EXT1, LPCAT4, SUSD2, PALM, GLIPR1L2, CD83, SLC5A4, P2RY10, KCNH5, KIAA1549L, SLC45A2, GJA5
